Organism: Homo sapiens
Source: miEAA, miRPathDB GO Biological process mature

microRNAs (5):
- hsa-miR-4700-5p
- hsa-miR-324-5p
- hsa-miR-4667-5p
- hsa-miR-149-5p
- hsa-miR-8089

microRNA set: hydrogen sulfide biosynthetic process
